Compounds and their targets, Probes & Drugs
Organism: Homo sapiens

PD228775: RORC (biochemical pActivity 5.5)
PD230649: RORC (biochemical pActivity 5.5)
WAY-312173: RORC (biochemical pActivity 5.5); FFP (biochemical pActivity 4.1); L3MBTL1 (biochemical pActivity 4.5)
WAY-334719: RORC (biochemical pActivity 5.5); HPGD (biochemical pActivity 4.5); AMPC (biochemical pActivity 4.0)
WAY-278742: RORC (biochemical pActivity 5.5); IMPA1 (biochemical pActivity 4.55); AMPC (biochemical pActivity 4.55)
WAY-331228: RORC (biochemical pActivity 5.5); LMNA (biochemical pActivity 5.4); AMPC (biochemical pActivity 5.95)
ML343 Analog: RORC (biochemical pActivity 5.55)
CL-417513: RORC (biochemical pActivity 5.55)
PD232029: RORC (biochemical pActivity 5.55)
WAY-296571: RORC (biochemical pActivity 5.55); AMPC (biochemical pActivity 5.35); NPC1 (biochemical pActivity 5.35)
PD226707: RORC (biochemical pActivity 5.55); FBA (biochemical pActivity 5.15); PYK (biochemical pActivity 4.85)
PD229208: RORC (biochemical pActivity 5.55); GFER (biochemical pActivity 5.56)
PD227664: RORC (biochemical pActivity 5.55); MAPT (biochemical pActivity 4.95); NS1 (biochemical pActivity 4.85)
GI-558744: RORC (biochemical pActivity 5.6); KDM4E (biochemical pActivity 4.6)
PD233377: RORC (biochemical pActivity 5.6); SKA (biochemical pActivity 5.48)
WAY-636509: RORC (biochemical pActivity 5.6); TDP1 (biochemical pActivity 4.05); GALR3 (cellular pActivity 6.4)
WAY-382062: RORC (biochemical pActivity 5.65)
[(9H-fluoren-9-ylidene)amino]thiourea: RORC (biochemical pActivity 5.65); FBA (biochemical pActivity 5.4); GAA (biochemical pActivity 4.5)
PD232965: RORC (biochemical pActivity 5.68); NS1 (biochemical pActivity 5.15)
PD229888: RORC (biochemical pActivity 5.7); AMPC (biochemical pActivity 5.55)
WAY-384318: RORC (biochemical pActivity 5.7); MAPT (biochemical pActivity 5.1)
PD226191: RORC (biochemical pActivity 5.7); NR2F2 (cellular pActivity 5.23)
PIROCTONE: RORC (biochemical pActivity 5.72)
PD226856: RORC (biochemical pActivity 5.72)
PD232963: RORC (biochemical pActivity 5.75); SKA (biochemical pActivity 5.63)
PD229103: RORC (biochemical pActivity 5.78); HPGD (biochemical pActivity 5.2); FTL (biochemical pActivity 4.55)
PD233430: RORC (biochemical pActivity 5.78); KMT2A (biochemical pActivity 4.45); LMP1 (cellular pActivity 5.44)
PD231736: RORC (biochemical pActivity 5.78); NPC1 (biochemical pActivity 6.5); RAB9A (biochemical pActivity 6.4)
XY018: RORC (biochemical pActivity 5.78; cellular pActivity 6.72); RORA (cellular pActivity 5.12)
WL-112655: RORC (biochemical pActivity 5.8)
PD232020: RORC (biochemical pActivity 5.82); POLB (biochemical pActivity 4.05); ALDH1A1 (biochemical pActivity 5.0)
ML098 Analog: RORC (biochemical pActivity 5.9); MAPT (biochemical pActivity 5.75)
PD020583: RORC (biochemical pActivity 5.95)
PD232754: RORC (biochemical pActivity 6.0)
Nonactin: RORC (biochemical pActivity 6.02)
WAY-304191: RORC (biochemical pActivity 6.05); LMNA (biochemical pActivity 4.45)
PD226836: RORC (biochemical pActivity 6.05); PKM (biochemical pActivity 5.9)
SR 0987: RORC (biochemical pActivity 6.1)
PD232635: RORC (biochemical pActivity 6.1)
PD229136: RORC (biochemical pActivity 6.1); NS1 (biochemical pActivity 4.7)
